Antimycin A
Homo sapiens, DSigDB

Evidence: text mining of abstracts

Genes named with it (13):
- DECR1 (2,4-dienoyl-CoA reductase 1): PMID 23290914, 22324303, 21505151, 21466842, 22442197, 23376234
- MPO (myeloperoxidase): PMID 23056359, 21732175, 21422762, 21146631, 19943171
- ATP8A2 (ATPase phospholipid transporting 8A2): PMID 24228806, 21316758, 23939175, 20069127, 19695309, 22969827
- ROS1 (ROS proto-oncogene 1, receptor tyrosine kinase): PMID 22951214, 23328116, 23028523, 22474400, 23824342, 20854871
- MT-CYB (mitochondrially encoded cytochrome b): PMID 20332020, 24149061, 23230142, 22324303, 21472216, 19714450
- EDN1 (endothelin 1): PMID 20444986, 20444986, 22505645, 22505645, 21575165, 21575165
- PRDX5 (peroxiredoxin 5): PMID 20176019, 21693179, 22324303, 23824342, 21782929, 21621525
- CYCS (cytochrome c, somatic): PMID 20875086, 21642428, 21601611, 19944668, 24367419, 22015496
- BCL2 (BCL2 apoptosis regulator): PMID 20130368, 23542413, 24367419, 24107594, 24821111, 22842544
- IL6 (interleukin 6): PMID 21910134, 22474400, 21381053, 22116056, 22932892, 22932892
- CASP3 (caspase 3): PMID 23542413, 24107594, 24338822, 24531650, 23725013
- SLC7A1 (solute carrier family 7 member 1): PMID 23227042, 23727202, 19943171, 20688078, 22718889, 23205777
- NDUFA5 (NADH:ubiquinone oxidoreductase subunit A5): PMID 23892878, 23600852, 23314615, 20659785, 21422762, 24355434
